sperm(WBbt:0006798)
Caenorhabditis elegans, WormEnrichr library Anatomic Associations WormBase 2018

Set type: genes associated with an anatomical structure

Genes (94):
air-2, cdc-25.1, crt-1, csr-1, egl-5, egrh-1, ets-4, F53G12.8, frk-1, gfi-3, gnrr-1, gsp-3, gsp-4, hsp-12.6, hsp-16.2, htas-1, inx-14, inx-21, inx-22, inx-8, inx-9, kvs-1, mcm-4, msp-10, msp-113,
msp-142, msp-152, msp-19, msp-24, msp-29, msp-3, msp-31, msp-32, msp-33, msp-36, msp-37, msp-38, msp-40, msp-41, msp-42, msp-45, msp-46, msp-47, msp-48, msp-49, msp-50, msp-51, msp-52, msp-53, msp-54,
msp-55, msp-56, msp-57, msp-58, msp-59, msp-60, msp-61, msp-62, msp-63, msp-64, msp-65, msp-70, msp-71, msp-72, msp-74, msp-76, msp-77, msp-78, msp-79, msp-81, puf-8, sas-1, sas-4, set-2, set-6,
shn-1, smz-1, smz-2, snf-10, spch-1, spch-2, spch-3, spe-27, spe-38, spe-41, spe-42, spe-44, spe-46, spe-5, spe-6, spe-8, spe-9, such-1, unc-71
